Organism: Homo sapiens
Source: Harmonizome dataset HPO Gene-Disease Associations
Set type: phenotype
Association: gene-phenotype associations by mapping disease genes to disease phenotypes
Measurement: association by data aggregation

Genes (358):
ACTA2, AGPAT2, AHI1, AKT3, ALDH7A1, ALG13, AMER1, AMPD2, ANKRD11, AP1S2, AP4E1, AP4M1, ARHGAP31, ARID1A, ARID1B, ARL13B, ARSB, ARX, ASNS, ASPM, ASXL1, ATP6V0A2, ATXN1, ATXN2, ATXN3,
B3GALNT2, B3GAT3, B3GLCT, B3GNT1, B4GALT1, B9D1, B9D2, BMP2, BMP4, BPNT2, BRAF, BRCA2, BRIP1, BSCL2, BUB1, BUB1B, BUB3, C12orf57, CASK, CAV1, CC2D2A, CCDC22, CCDC88C, CCND2, CDKN1C,
CEP290, CEP41, CEP57, CEP83, CHD7, CHL1, CHST14, CILK1, CLCN7, CLIC2, CLP1, CNTN4, COG8, COL18A1, COL4A1, COL4A2, COX7B, CPLANE1, CPT2, CRBN, CRPPA, CSPP1, CTDP1, CTSC, CTSK,
D2HGDH, DHCR24, DHCR7, DKC1, DMPK, DNAI1, DNMT3B, DOCK6, DOK7, DYNC2H1, DYNC2I1, DYNC2I2, EBP, EHMT1, EMG1, EOGT, ERCC3, ERCC4, ERCC6, ERCC8, ERF, ESCO2, EVC, EVC2, EXT1,
EZH2, FAM111A, FAM20C, FANCA, FANCB, FANCC, FANCD2, FANCE, FANCF, FANCG, FANCI, FANCL, FANCM, FARS2, FBN1, FGFR1, FGFR2, FGFR3, FH, FIG4, FKRP, FKTN, FLII, FLNA, FLVCR2,
FNBP4, FOS, FOXC1, FRAS1, FREM2, FTO, FUZ, GABRD, GALC, GBA1, GCDH, GFAP, GLB1, GLI2, GLI3, GLUL, GMPPB, GNAQ, GNAS, GPC3, GPC4, GPSM2, GRIP1, GRM1, GRN,
GUSB, H19, HBA1, HBA2, HCCS, HDAC6, HDAC8, HEPACAM, HRAS, HSD17B4, HYLS1, IDS, IDUA, IFT172, IFT80, INPP5E, JAM3, KANK1, KANSL1, KAT6B, KCNAB2, KCNQ1OT1, KDM6A, KIF7, KIFBP,
KMT2D, KRAS, L1CAM, LAMA1, LAMB1, LARGE1, LIG4, MAP2K1, MAP2K2, MBTPS2, MC1R, MCPH1, MED12, MEF2C, MIPOL1, MKS1, MMACHC, MOCS1, MOCS2, MPDZ, MRPS16, MT-CO1, MT-CO2, MT-CO3, MT-ND1,
MT-ND4, MT-ND5, MT-ND6, MT-TF, MT-TH, MT-TL1, MT-TQ, MT-TS1, MT-TS2, MT-TW, MTM1, NDE1, NDN, NEK1, NEXMIF, NF1, NFIX, NIPBL, NOTCH1, NOTCH2, NPHP1, NPHP3, NRAS, NSD1, NSUN2,
OCLN, OCRL, OFD1, OGDH, OPHN1, OSTM1, PAFAH1B1, PALB2, PCNT, PDGFB, PDGFRB, PDHA1, PDHX, PEX1, PHGDH, PIEZO2, PIGO, PIGV, PIK3CA, PIK3R2, PLG, PNKP, POMGNT1, POMGNT2, POMK,
POMT1, POMT2, PORCN, PRDM16, PRKAR1A, PSAT1, PTCH1, PTCH2, PTDSS1, PTEN, PYCR1, QARS, RAB18, RAD21, RAD51C, RAI1, RAPSN, RBPJ, RECQL4, RNASEH2A, RNASET2, RNF213, ROGDI, RPGRIP1, RPGRIP1L,
RPS6KA3, RTEL1, RXYLT1, SEMA3E, SETBP1, SF3B4, SH2B1, SHANK3, SHOC2, SIX6, SKI, SLC12A6, SLC17A5, SLC20A2, SLC25A1, SLC25A19, SLC9A6, SLX4, SMARCA4, SMARCB1, SMARCE1, SMC1A, SMC3, SMOC1, SNIP1,
SNRPN, SNX10, SOX11, SOX2, SOX9, SPG11, STAC3, SUCLA2, SUFU, SUMF1, TBC1D24, TBCE, TBX15, TCIRG1, TCTN1, TCTN2, TERT, TGFBR1, TGFBR2, TINF2, TMCO1, TMEM138, TMEM216, TMEM231, TMEM237,
TMEM67, TNFSF11, TNNI3, TP53, TREM2, TRIM37, TRPS1, TRPV4, TSC1, TSC2, TSFM, TUBA1A, TUBA8, TUBB2A, TYROBP, UBE3B, VANGL1, VANGL2, VHL, VPS13A, VSX1, WASHC5, WDPCP, WDR35, WNT3,
YWHAE, ZBTB20, ZBTB24, ZIC2, ZIC3, ZNF423, ZNF592, ZSWIM6

Gene list: abnormality of the cerebral ventricles
Abnormality of the cerebral ventricles. (Human Phenotype Ontology, HP_0002118)
Link: http://compbio.charite.de/hpoweb/showterm?id=HP:0002118
